# Norrie disease

Organism: Drosophila melanogaster
Source: Alliance of Genome Resources disease annotations
Evidence codes: IEA electronic annotation

A syndrome characterized by degenerative and proliferative changes of the neuroretina resulting in congenital blindness along with progressive mental disorders in about 50% of patients and sensorineural deafness in about 33% of patients, and that has material basis in mutation in the NDP gene on chromosome Xp11.

Associated genes (1):
- fz4 (frizzled 4): implicated via orthology, IEA based on Fzd4 (Mmu)

Identifier: DOID:0060844
Synonyms: Anderson-Warburg syndrome; atrophia bulborum hereditaria; Congenital Progressive Oculo-Acoustico-Cerebral Degeneration; Episkopi blindness; Fetal Iritis Syndrome; ND
Parent terms: is a West syndrome; is a X-linked recessive disease; is a blindness; is a nervous system disease
